(2E,6E)-farnesyl diphosphate synthase activity
Mus musculus, Gene Ontology annotations

Catalysis of the reaction: (2E)-geranyl diphosphate + isopentenyl diphosphate = (2E,6E)-farnesyl diphosphate + diphosphate.

Identifier: GO:0004337
Synonyms: farnesyl diphosphate synthase activity; farnesyl pyrophosphate synthetase activity; farnesyl-diphosphate synthase activity; geranyltranstransferase activity
Parent terms: is a prenyl diphosphate synthase activity
Aspect: molecular function
Evidence codes: IBA biological aspect of ancestor; IDA direct assay; IEA electronic annotation; ISO sequence orthology

Genes annotated directly (2):
- Fdps (farnesyl diphosphate synthetase): enables, IDA (part of zymosterol biosynthetic process) PMID:23180723; IDA (part of cholesterol biosynthetic process) PMID:23180723; IDA (part of geranylgeranyl diphosphate biosynthetic process) PMID:23180723; IDA (part of organophosphate biosynthetic process) PMID:23180723; 7 more
- Ggps1 (geranylgeranyl diphosphate synthase 1): enables, IDA PMID:10688662; IEA
